Organism: Rattus norvegicus
Source: Gene Ontology annotations
Aspect: biological process
Evidence codes: IBA biological aspect of ancestor; IEA electronic annotation; IEP expression pattern; IMP mutant phenotype; ISO sequence orthology; ISS sequence or structural similarity; NAS non-traceable author statement

Genes annotated directly (8):
- Cd48 (Cd48 molecule): involved in, IMP PMID:12759438
- Chga (chromogranin A): involved in, ISS; ISO
- Lilrb4 (leukocyte immunoglobulin like receptor B4): involved in, ISO
- Thy1 (Thy-1 cell surface antigen): involved in, NAS PMID:8666426
- Serpine1 (serpin family E member 1): involved in, IEP PMID:15961275
- Mrgprx2 (MAS related GPR family member X2): involved in, ISO
- Lcp2 (lymphocyte cytosolic protein 2): acts upstream of or within, ISO | involved in, IBA
- Rhoh (ras homolog family member H): involved in, IEA; ISO

Genes annotated directly: acts upstream of or within, ISO (4):
Fcer1g Fcgr2a LOC134481532 Ndrg1

Shown not to apply (2):
- Fcgr2b (Fc gamma receptor 2B): acts upstream of or within, ISO
- Fyb1 (FYN binding protein 1): acts upstream of or within, ISO

Further genes annotated to more specific terms (21):
- Adora3 (adenosine A3 receptor)
- Btk (Bruton tyrosine kinase)
- Cbl (Cbl proto-oncogene)
- Cd300a (Cd300a molecule)
- Clnk (cytokine-dependent hematopoietic cell linker)
- Fcer1a (Fc epsilon receptor Ia)
- Gnai1 (G protein subunit alpha i1)
- Gnaq (G protein subunit alpha q)
- Gpr15lg (G protein-coupled receptor 15 ligand)
- Grp (gastrin releasing peptide)
- Kit (KIT proto-oncogene receptor tyrosine kinase)
- Lyn (LYN proto-oncogene, Src family tyrosine kinase)
- Milr1
- Nr4a3 (nuclear receptor subfamily 4, group A, member 3)
- Pla2g3 (phospholipase A2, group III)
- Rab44 (RAB44, member RAS oncogene family)
- Rasgrp1 (RAS guanyl releasing protein 1)
- Scn11a (sodium voltage-gated channel alpha subunit 11)
- Slc18a2 (solute carrier family 18 member A2)
- Snap23 (synaptosome associated protein 23)
- Ywhaz (tyrosine 3-monooxygenase/tryptophan 5-monooxygenase activation protein, zeta)

GO term: mast cell activation
The change in morphology and behavior of a mast cell resulting from exposure to a cytokine, chemokine, soluble factor, or to (at least in mammals) an antigen which the mast cell has specifically bound via IgE bound to Fc-epsilonRI receptors.
Identifier: GO:0045576
Parent terms: is a myeloid leukocyte activation
Child terms with annotated genes: mast cell activation involved in immune response (23)
